# ALDH6A1

Organism: Homo sapiens
Source: miEAA, NPInter mature

microRNAs (30):
hsa-miR-1193, hsa-miR-1264, hsa-miR-1265, hsa-miR-1266-5p, hsa-miR-1270, hsa-miR-1289, hsa-miR-1321, hsa-miR-302a-3p, hsa-miR-30a-3p, hsa-miR-30b-3p, hsa-miR-30c-1-3p, hsa-miR-30c-2-3p, hsa-miR-30d-3p, hsa-miR-30e-3p, hsa-miR-3134, hsa-miR-3162-5p, hsa-miR-3175, hsa-miR-3198, hsa-miR-320e, hsa-miR-4270, hsa-miR-4294, hsa-miR-4309, hsa-miR-432-3p, hsa-miR-495-3p, hsa-miR-510-5p,
hsa-miR-512-3p, hsa-miR-550a-3p, hsa-miR-620, hsa-miR-622, hsa-miR-924
